Organism: Homo sapiens
Source: Enrichr library Rummagene signatures
Set type: gene sets mined from supplementary tables of open-access papers
Resource: https://rummagene.com/

Labelled up (146):
PRDM1 GEM NAMPT CSF2 CA12 CXCL6 NT5E TNFSF15 TNFRSF10D CXCL10 RGS4 NR4A2 ATP1B1 ATP2B1 CXCL1 SMOX PTPRN SPRY2 TNFRSF10A BMP2 KCNJ15 ANGPTL4 AREG SERPINB7 IL24
TFPI2 SERPINE1 CORO2B PIM2 NDP HRAS FER1L6 BCL2A1 PLAUR CLGN NDNF TNFAIP6 CCL7 E2F7 MMP1 MFSD2A PAQR5 STC1 PTGS2 TCIM SLC43A3 ICAM1 NRG1 SERPINB2 CLDN1
ENC1 VSNL1 ZC3H12A ZC3H12C ITGA2 IL7R VEGFA PLA2G4A TSPAN13 SAT1 DCC EHF G0S2 KYNU CXADR CXCL2 C3 SEMA7A LPXN NFKBIA SLC7A2 GDF15 GAL RGS5 LIF
INHBA CXCL3 NPC1 IL11 MMP10 FGF2 FJX1 CKS2 SERPINB4 ODC1 GABRA2 EREG INA CSF3 CYP2S1 SERPINB8 INSIG1 GLA HAS2 QPCT HK2 AMPD3 HBEGF BIRC3 TRIB1
SEMA6D CDCP1 TMEM156 CD55 RAC2 IL1B SLC16A6 RAB27B CXCL5 IL6 TM4SF1 SPRY4 GFPT2 NFKBIZ LRP8 PNP IRAK2 OSGIN2 TNFRSF10B CNIH3 NRIP3 IER3 PLAU MCTP1 SLC39A8
CCL20 SLC39A14 AKR1B1 TNFAIP3 SLC20A1 PDK4 TNFRSF10C DUSP6 SLC22A4 IL13RA2 CD82 SERPINB3 PTGES MMP3 DUSP5 IRAK3 DUSP1 IL1A NCEH1 TMX4 SLC6A15

Gene list: PMC10014068-ACEL-22-e13766-s001.xlsx-Oncogene Induced Senescence Up-Ras Induced Senescence Up IMR90
Study: PMC10014068
